Gene set: Positive Regulation of Epithelial to Mesenchymal Transition (GO:0010718)
Species: Homo sapiens
Database: Enrichr library GO Biological Process 2026
Set type: genes annotated to a Gene Ontology biological process
Resource: http://www.geneontology.org/

Genes (49):
ACVR1, ADAM8, AGT, ALX1, AXIN2, BAMBI, BCL9L, BMP2, COL1A1, CRB2, CTNNB1, DAB2, EMP2, EZH2, FERMT2, FOXC1, FOXM1, GCNT2, GLIPR2, IL1B, IL6, JAG1, KDM1A, LEF1, LOXL2,
LRG1, MDK, MTOR, NOTCH1, OLFM1, PDPN, PTK2, RGCC, SDCBP, SMAD2, SMAD3, SMAD4, SNAI1, TCF7L2, TGFB1, TGFB1I1, TGFB2, TGFB3, TGFBR1, TGFBR2, TIAM1, TWIST1, WWTR1, ZNF703
